Amyotrophic lateral sclerosis (HP:0007354)
Homo sapiens, Enrichr library Human Phenotype Ontology

Set type: genes associated with a phenotype
Resource: http://www.human-phenotype-ontology.org/

Genes (9):
ALS2 C9orf72 FIG4 MAPT MATR3 PFN1 PSEN1 SETX UBQLN2
